Pathway: glyoxalase metabolic pathway
Species: Rattus norvegicus
Database: Rat Genome Database Pathway Ontology annotations
Description: The glyoxalase pathway is the main detoxifying  route to protect against the harmful effects of methylglyoxal (MG). The highly reactive dicarbonyl compound is primarily a by-product of glycolysis, but  it can also result as a by-product of fatty acid and protein metabolism. MG is also known as pyruvaldehyde or 2-oxopropanol.
Identifier: PW:0002615
Parent terms: is a glyoxylate and dicarboxylate metabolic pathway
Evidence codes: ISO sequence orthology

Genes annotated directly (3):
- Glo1 (glyoxalase 1): ISO from SMPDB
- Ldhd (lactate dehydrogenase D): ISO from SMPDB
- Hagh (hydroxyacyl glutathione hydrolase): ISO from SMPDB
